# Neurotoxin DSP 4 (hydrochloride)

Organism: Homo sapiens
Source: Probes & Drugs

Targets (12):
- HSD17B10 (hydroxysteroid 17-beta dehydrogenase 10): biochemical pActivity 5.2
- BLM (BLM RecQ like helicase): biochemical pActivity 8.55
- TSHR (thyroid stimulating hormone receptor): biochemical pActivity 5.3
- CHRM1 (cholinergic receptor muscarinic 1): biochemical pActivity 5.82
- NFO: biochemical pActivity 4.4
- LMNA (lamin A/C): biochemical pActivity 4.85
- CYP1A2 (cytochrome P450 family 1 subfamily A member 2): biochemical pActivity 4.8
- NFKB1 (nuclear factor kappa B subunit 1): biochemical pActivity 4.9
- FTL (ferritin light chain): biochemical pActivity 4.5
- CYP2D6 (cytochrome P450 family 2 subfamily D member 6 (gene/pseudogene)): biochemical pActivity 4.9
- CYP2C19 (cytochrome P450 family 2 subfamily C member 19): biochemical pActivity 4.4
- SLC6A3 (solute carrier family 6 member 3): biochemical pActivity 5.23
